Organism: Homo sapiens
Source: Enrichr library Reactome 2022
Set type: genes taking part in a curated pathway
Resource: https://reactome.org/download-data

Genes (10):
JUN MAPK11 FOS MAPK3 MAPK10 MAPK1 MAPK9 MAPK14 GDNF MAPK8

Gene list: Activation Of AP-1 Family Of Transcription Factors R-HSA-450341
